Set: olfactory bulb development
Species: Danio rerio
Database: FishEnrichr library Phenotype GeneRIF Predicted zscore
Set type: genes predicted for the term from their co-expression with genes already linked to it

Genes (56):
- acvrl1 (activin A receptor like type 1)
- add3a (adducin 3 (gamma) a)
- angptl1a (angiopoietin like 1a)
- appb (amyloid beta precursor protein b)
- ccdc136b (coiled-coil domain containing 136b)
- chd5 (chromodomain helicase DNA binding protein 5)
- clstn1 (calsyntenin 1)
- cntn1b (contactin 1b)
- cplx2a (complexin 2a)
- crhb (corticotropin releasing hormone b)
- cxcl18b (chemokine (C-X-C motif) ligand 18b)
- dpt (dermatopontin)
- egfra (epidermal growth factor receptor a (erythroblastic leukemia viral (v-erb-b) oncogene homolog, avian))
- egr1 (early growth response 1)
- eno2 (enolase 2)
- epha4a (eph receptor A4a)
- fabp7a (fatty acid binding protein 7, brain, a)
- fgfr2 (fibroblast growth factor receptor 2)
- fosl2 (FOS like 2, AP-1 transcription factor subunit)
- gabrb2a (gamma-aminobutyric acid type A receptor subunit beta2a)
- gadd45ba (growth arrest and DNA damage inducible beta a)
- gja1b (gap junction protein alpha 1b)
- glra1 (glycine receptor, alpha 1)
- hapln1a (hyaluronan and proteoglycan link protein 1a)
- isl1a (ISL LIM homeobox 1a)
- jdp2b (Jun dimerization protein 2b)
- jun (Jun proto-oncogene, AP-1 transcription factor subunit)
- kif1b (kinesin family member 1B)
- ldb2a (LIM domain binding 2a)
- lurap1 (leucine rich adaptor protein 1)
- mbpa (myelin basic protein a)
- mlc1 (modulator of VRAC current 1)
- mtbl (metallothionein-B-like)
- ndrg4 (NDRG family member 4)
- nxph1 (neurexophilin 1)
- oxt (oxytocin)
- pdgfrb (platelet-derived growth factor receptor, beta polypeptide)
- scn8aa (sodium channel, voltage gated, type VIII, alpha subunit a)
- sdc4 (syndecan 4)
- slc1a2b (solute carrier family 1 member 2b)
- slc4a4a (solute carrier family 4 member 4a)
- snap25a (synaptosome associated protein 25a)
- socs3a (suppressor of cytokine signaling 3a)
- spry4 (sprouty homolog 4 (Drosophila))
- sptan1 (spectrin alpha, non-erythrocytic 1)
- synj1 (synaptojanin 1)
- tbx18 (T-box transcription factor 18)
- tcf21 (transcription factor 21)
- tgfb1a (transforming growth factor, beta 1a)
- thrb (thyroid hormone receptor beta)
- timp2a (TIMP metallopeptidase inhibitor 2a)
- urp1 (urotensin-related peptide 1)
- vat1 (vesicle amine transport 1)
- vegfaa (vascular endothelial growth factor Aa)
- vim (vimentin)
- zbtb4 (zinc finger and BTB domain containing 4)
